Fetal hydrothorax
Homo sapiens, Human Phenotype Ontology gene annotations

Accumulation of lymphatic fluid in the pleural space. This finding is usually observed by prenatal sonography. Once neonatal feeding is established and the lymphatic fluid contains chyle, transformation to chylothorax may be observed.

Identifier: HP:0025678
Parent terms: is a Fetal pleural effusion

Genes with this phenotype in their diseases (1):
- THOC2 (THO complex subunit 2): arthrogryposis multiplex congenita-7, X-linked (OMIM:301127, 1/1)
